# ZNF763 (zinc finger protein 763)

Organism: Homo sapiens
Source: ChEA3 tissue library, muscle
Content: genes co-expressed with the factor in samples of this tissue

Co-expressed genes (300):
ZBED8L, CD80, TEFM, OR7E148P, F9, CTD-2213F21.1, RP5-1132H15.3, TMCC1P1, VN2R19P, PCMTD1P7, LONRF2P2, C9, RP11-589N15.1, PRSS57, H2BP2, RP11-347H15.2, RP1-261G23.4, EXOC5P1, TRGV10, RETN, AC006427.2, RP11-342F17.2, DNAJB5P1, MARK3P3, MSGN1,
RP11-259P6.3, RP11-511I11.1, CYP2C8, RP5-874C20.8, RP11-1K3.1, GSTA9P, AL358852.1, FDXACB1, ZSCAN23, RP11-475E11.9, CAPSL, SDR16C5, RP11-567M21.3, SMIM21, HBZ, RPS3P7, RP11-318A15.7, CR1L, FRMD7, PMS2P2, RFESD, AC010522.1, KLHL35, CYP2D7, C19orf81,
PANO1, P2RY12, DNAI7, XXBAC-BPG248L24.12, FRMPD2B, TEX22, AD000671.6, RP11-729L2.2, HPCA, RP11-744K17.8, C8orf44-SGK3, UBTFL11, RP11-301M17.1, GFRAL, SCGN, CETN3, KCNJ1, SEPTIN7P3, SLC16A14, C2CD4B, B9D1, ADGRE3, TEX56P, CTD-2349B8.1, CATIP,
P2RY13, RP11-1305N21.3, ODAD4, ADGRF3, EPHX3, RP5-875O13.7, C19orf44, THAP12P7, AC003002.4, CHST8, AC018755.18, CCDC134, RP11-490K7.4, RPS3AP12, SFTPA1, CCDC142, RBAK-RBAKDN, H1-12P, BPIFB1, IL23A, H2AC25, CYB5D2, ZNF582, GYPB, CTD-2245F17.3,
HOXA10-HOXA9, SLC9B1, RP1-169K13.3, ZSCAN5A, RP11-74C1.2, CDPF1, RBM14-RBM4, ZNF474, H4C9, AKAP3, ZNF627, MTCO1P11, ZNF415, METTL14, ARHGAP11B, FUT2BP, FOXD4L1, ZNF433, AGAP14P, PMS2P7, NPM1P14, BOLA1, ZNF879, RYKP1, RP11-174O3.3,
ZNF566, PABPC5, TRMT10A, TUBA5P, SNHG33, LRRIQ3, AC007906.1, ZSCAN16, RPP30, EFHB, TTPA, CTD-2554C21.1, ZNF2, POP4, SPATA7, ACTRT3, DUSP15, MRPL55, OR7E13P, C14orf119, PEX2, UST, DEMA1, C18orf32, ZIC4,
RP11-834C11.7, ZNF223, ZNF487, SYCP3, LNP1, POU3F1, MTERF2, ABCB5, SLU7, CCDC188, NEK8, TMEM223, ARHGEF33, ZNF696, ZNF691, KDM4D, SKIDA1, WBP1, TIMM8A, ZNF781, ZNF491, MFSD8, TCEAL8, SOX3, H2BC6,
AHSP, ZKSCAN7, GRM3, CCNB3, ANKRD34A, S100A12, SMIM11B, RP11-342F17.1, NEMP2, ZBED8, NME5, ARHGAP19-SLIT1, C12orf57, DAAM1, CEP83, TMEM69, CTD-3092A11.1, BET1, HPGDS, B3GNT8, PDE6B, DNAJC17, HSD17B7P2, PDCD7, RPL7P6,
HYLS1, IP6K2, ZNF628, BBS12, CTD-3105H18.16, TAT, ZNF610, VSIG8, ING4, RPL14P1, SCNN1G, ZNF449, RP11-724O16.1, H3C6, DPY19L2P3, PYM1, AC104389.1, AP4S1, ATL1, AC008686.1, WRAP53, PCDHB4, PGAM1P5, JHY, SMG8,
DNASE1L2, MAGED4, ZNF311, CFAP20, PSG11, LBX2, NPHP3-ACAD11, HES7, ATXN7L1, GDF9, TAF10, AQP11, LRRC37A9P, TTC33, AC003002.6, CCAR1, QRICH1, ARIH2OS, RP11-701H24.9, SARNP, LRRC36, INMT-MINDY4, NUDT4B, NUDT4P2, FRS2,
H2BC15, KIAA1586, GYPA, RBMX, H4C16, TRO, DAZAP2, ZSCAN9, SYS1-DBNDD2, MAGIX, ZC3H11B, SCUBE2, ZNF420, NCF1B, CCNDBP1, H2BC18, CCT6B, TPTE2P5, AKNAD1, BTN2A2, KRCC1, H2AC12, AC004076.9, KRABD4, CEP170P1,
NUDT12, ZNF35, DBP, DDAH2, VRK3, SEPTIN7P9, CLHC1, DUS4L, CCDC28A-AS1, PAQR5, FBXO8, GBP1P1, RPL21, ATRIP, NOP58, RP11-488L18.4, CCR10, TTC9C, TTC3P1, DNAAF2, UNC50, CCRL2, UBAP2, PPP4R3B, ZNF684
